# Congenital mesoblastic nephroma

Organism: Homo sapiens
Source: Enrichr library Rare Diseases AutoRIF ARCHS4 Predictions
Set type: genes associated with a disease
Resource: https://amp.pharm.mssm.edu/geneshot/

Genes (200):
TPD52L2 PTPN23 LASP1 CLUH SLC4A2 CNOT3 HUWE1 DDB1 DHX37 LARP1 EIF4G1 FAM120A SRRT NCAPD2 CALR RAB5C CHD4 HIRA HDLBP UBE2Z INPPL1 SRRM2 KIFC1 FBXL19 YBX1
YKT6 PTPA TRIM28 HNRNPL GNB2 TPM4 ABCC1 CCAR2 WDR1 EIF4H CNOT1 UPF1 DDX42 NFE2L1 SUPT6H KLF16 NOMO1 PRPF19 UBA1 PIEZO1 CMTR1 MYO1C LAMC1 TAF15 CAPNS1
NUP153 TCF20 UBTF VARS1 U2AF2 GANAB ACIN1 DHX38 PIP5K1A GALNT2 SHC1 SDF4 NACC1 PHRF1 FLII RAD23B KHSRP GPR107 FUS TRAF7 EEF2 SPINDOC SND1 APH1A EIF3B
SEC61A1 CPSF7 MOGS CTNNA1 HCFC1 PRRC2A SLC7A1 GTF3C1 UBR4 SMARCD2 INCENP REXO1 GCN1 DDX54 PRKCSH RRBP1 POLR2A MAPKAPK2 SCAF1 VAV2 ANKRD52 CENPB PTBP1 PLCB3 TCF3
GNB1 POM121 LRRC59 SCRIB LMNB2 ACTN4 SART1 HTT ZC3H7B MYBBP1A CLPTM1 LMNB1 NUCB1 PLXNB2 XAB2 NDST1 SRCAP NOP9 RNF40 SBF1 MAPKAP1 RAVER1 RANGAP1 SF1 TAOK2
ILF3 PBX2 TLN1 CAPN1 MYH9 CTNND1 TTYH3 PACSIN2 INTS1 CNOT12 NELFB SNRNP200 FLNA FSCN1 SMARCD1 ABL1 CHPF2 AP3D1 TRRAP CDC42BPB HNRNPUL2 GATAD2A PPP6R1 HNRNPUL1 SEC16A
SMG5 P4HB PES1 CARM1 RCC2 BLTP2 HDGF DLST TM9SF4 DVL3 FAM168B PDIA4 ZDHHC5 VCP DCAF15 DNM2 CHERP MLEC SEPTIN9 MGAT4B ANAPC2 USP5 CAD RAB35 KDM5C
PCNX3 ERF SLC39A7 SURF4 EIF3C AKT1 SZRD1 ISY1-RAB43 STRN4 HYOU1 PKM ACTN1 CIC NCOR2 ATXN2L SMPD4 BAG6 HNRNPUL2-BSCL2 ATXN7L3 PSMD3 PRPF8 SREBF2 SSRP1 SENP3 FUBP3
